# BDV Syndrome

Organism: Rattus norvegicus
Source: Rat Genome Database disease ontology annotations
Evidence codes: ISO sequence orthology

This disease is an autosomal recessive disorder characterized by obesity, impaired intellectual development, and hypogonadotropic hypogonadism.

Genes annotated directly (1):
- Cpe (carboxypeptidase E): ISO from OMIM; ISO from ClinVar PMID:11462236; ISO PMID:34383079

Identifier: DOID:9002420
Synonyms: BDV; Blakemore-Durmaz-Vasileiou syndrome; CPE-RELATED CONDITION; IDDHH; intellectual developmental disorder and hypogonadotropic hypogonadism
Parent terms: is a hypogonadotropic hypogonadism; is a intellectual disability
